GO term: histone H1K75 acetyltransferase activity
Species: Macaca mulatta
Database: Gene Ontology annotations
Description: Catalysis of the reaction: acetyl-CoA + histone H1 L-lysine (position 75) = CoA + histone H1 N6-acetyl-L-lysine (position 75).
Identifier: GO:0160263
Parent terms: is a histone H1 acetyltransferase activity
Aspect: molecular function
Evidence codes: IEA electronic annotation

Genes annotated directly (1):
- EP300 (E1A binding protein p300): enables, IEA
